# lateral amygdaloid nucleus

Organism: Mus musculus
Source: Enrichr library Allen Brain Atlas
Set type: genes expressed above or below the brain average in a brain structure
Resource: http://www.brain-map.org/

Up-regulated or higher (301):
Or11h6, Maco1, C11ORF97, Sbno1, Lrp1b, Zfp830, Dbi, Wrap53, Slc39a11, LOC728637, Slc22a1, C17ORF49, Slc30a4, E2f3, Sdk1, Fbxl6, Fbf1, Gal3st1, Btbd9, Emid1, Prr15, Hoxb3, Mmadhc, Mxd4, Ager,
E2f7, Lpar3, Rnf138, Prpf39, Podnl1, Leng9, Pth2r, A1cf, Ttc28, Bbs7, Tmem9, Fbxl21, Zfp697, Luzp2, Tapbp, Insig2, Tfdp1, Ash1l, Tyw2, Tmem11, Top3b, Kptn, Cdyl, Tbx20, Galnt5,
Hoxc11, Fstl3, Meaf6, Fam120a, Zc3h14, Clu, Rom1, Odad3, Kl, Dus4l, C12ORF66, Mamstr, Ctsc, Astl, Ssh1, Usp10, Cpt1c, Hint2, Gmip, Gpr171, Rph3al, Lsm14b, TCTE3, Trpm3, Nudt14,
Mindy4, Tbc1d19, Tmem247, Cmbl, Xpo7, Lrp3, Cr1l, Dgkk, Slc22a14, Cab39l, Lrrn4cl, Tarm1, C5ORF52, Macrod2, Zfyve16, Tfpi2, Gmeb1, Rbm14, Pltp, Fsd2, Lpcat3, Taf6, Pcif1, Lypd1, Erap1,
Calml4, Angptl3, Pdia3, Samd4b, C21ORF59, Etnk2, Sec16a, Slc35a4, Birc2, Tmem237, Cyb5b, Glis1, Limd1, Tbcd, Mkln1, Esrp1, Epn2, Mbtd1, Oprk1, Ssr3, Slc30a7, Fgr, Efs, Lmo7, Cldn9,
UGT2B10, Cd6, Wrnip1, Brd7, C1ORF86, Pole2, Iho1, Cacna1b, Tmprss7, Slc9a4, Lima1, Lrrc32, Dab2ip, Brpf3, ZNF799, Pcf11, Galk2, Zbtb10, Ankfn1, Bmp4, Spg11, Llgl2, Dmc1, Fam76a, Kctd14,
Hmbs, Yme1l1, Cnih3, Fam162a, Fancg, Gm2a, Slc68a1, Ptx3, Dalrd3, Tceal5, Ebna1bp2, Rab43, Ccdc148, Srbd1, Rbck1, Neo1, Ubiad1, Efna3, Gmpr2, Gimap8, Pag1, Sh3bp1, Cep55, Eed, Itga2b,
Cby3, Otof, Scn11a, Cd19, Grp, Ankrd26, Slc31a1, Tslp, Rps6ka4, Casp3, Egfl8, Exd1, ZNF280B, Slc7a5, Zc3h6, Dbt, Ocrl, Siglecg, Mdc1, Patz1, MORC2, Cpsf3, Myog, Bloc1s1, Lag3,
Pik3r5, Hif1a, Thbs4, Zfp560, Zfp474, Hic1, Hoxd4, Pdia2, Ascl2, Ropn1l, Ube2q1, Tbl1x, Aco1, Edar, Fat1, Ppp6c, Dnajc1, C4ORF33, Acss3, Lrriq1, F11r, Cables1, Selplg, Ryk, Cav2,
Ppp1r15b, S100a9, C4ORF26, Gdf5, Hdac1, Tmem72, Hgf, Pyy, Ptpn6, Cox11, Rps6ka5, Rnd3, Gpr82, Smarcd3, Bhlhb9, Ift56, Ercc4, Catsperb, Tmem138, Stom, Yy1, Cyp8b1, Otx2, Eef1e1, Commd4,
Ypel3, Ldaf1, Med10, Prelid3b, Spink5, Wfdc2, Slx4, Tas2r139, Kcnmb3, Spink8, Txndc15, Rad18, Syce3, Atg9b, Fam120c, P4ha3, Armc8, Man1a, Elk1, ZNF777, Grpr, Tut1, Rnase6, Clk2, Nfyb,
Slc17a4, ZNF717, Tnn, Btla, Polr3h, Glod4, Wfs1, Cwc25, Cd68, Itgb5, Eif2ak3, Vcam1, Chst4, Alg6, Apex2, Wtip, Col23a1, Cox6b2, Atad2b, Polk, Ambra1, Cebpa, Tex10, Pnrc1, Atoh8,
Klhl26

Down-regulated or lower (300):
Acsm4, Acyp1, Acyp2, Adam20, Adamtsl4, Adcy7, Adgre5, Ahcy, Akap12, Aldh1l1, Ampd3, Ap2a1, Apol6, Aqp7, Armcx3, Arpc2, Asb1, Asgr2, Auh, Avil, B3galt5, B3gat3, B3gnt5, Best1, Bik,
Brf2, Brix1, C10ORF82, C16ORF52, C20ORF141, C3ORF20, Caprin2, Casp8ap2, Casp9, Ccdc92, Cdc42ep5, Cdh1, Cdh12, Cdr2l, Cel, Cela1, Chtf18, Ckap2l, Clcn7, Clcnkb, Cldn12, Clpb, Cma1, Cmklr2, Coxfa4l2,
Cpsf1, Cryba2, Cst8, Scp2, Ctrl, CXORF56, Cyp27a1, CYP4F8, Cyp51, Cyth4, D2hgdh, Dennd4b, Dlx5, Dmbx1, Dnmt3b, Dpt, Dse, Ears2, Efhd1, Elovl3, En1, Erich1, Ermp1, Esco2, FAM127A,
Fastkd3, Fbxl2, Fbxo28, Fbxo32, Fchsd1, Fchsd2, Fibp, Fkbp11, Fsip2, Fzd1, G6pdx, Gbe1, Gemin7, Gjb6, Gmeb2, Golgb1, Golph3l, Gp2, Gpr37l1, Grhpr, Grpel2, Gsx2, Haus4, Hcn4, Hes3,
Hus1, Idi1, Igf2bp1, Il15ra, Il17rb, Il1r2, Impg2, Incenp, Ints9, Irf7, Itih3, Kcnh8, Kcnq1, Kirrel2, Klhl25, Klk6, Kntc1, Krt81, Kyat1, Lctl, Lingo4, Lmf1, LOC102723899, LOC102723903, Lonp2,
Loxl4, Lrig1, Lrp2bp, Lyzl4, Lztfl1, Map3k6, Map3k8, Marchf8, Mark4, Masp2, Mc3r, Med8, Met, Mex3c, Mier1, Mitd1, Mmp7, Mob3b, Mpzl3, Mrgprg, Ms4a7, Pip, Mthfd2, Myl9, NAT6,
Nbas, Nfatc1, Nkiras2, Nme8, Nol7, Nop10, Nt5c3, Ntm, Ntn4, Nudt4, Nup58, Odf4, Or10q1, Or5ar1, Or6b1, Or6s1, OR7A17, Orc5, Oxa1l, P2ry10, Pacsin3, Pakap, Pank2, Pax2, Pcbd1,
Pdcl2, Pex3, Pex7, Pgghg, Pgr, Phactr4, Pigh, Pip4p2, Pkd1l2, Pla2g2e, Plcxd2, Pld1, Plekhg6, Plin5, Plod1, Plp2, Pole3, Pop7, Ppef1, Ppp4c, Ppp4r1, Prkg2, Procr, Prpsap2, Prrx2,
Pwwp3a, Pmp22, Rab13, Rab20, Rab38, Rab3il1, Rab5c, Rab7b, Rad51ap1, Ramp3, Rara, Rasip1, Rbbp5, Rbm27, Rbm4b, Recql5, Rgs9bp, Rhebl1, Riok1, Ripply2, Rnf8, Rttn, S100a3, Sall4, Samd3,
Scrn2, Sema7a, Serpinf1, Sfr1, Sgo2a, SIAH1, Sim1, Slc11a2, Slc12a3, Slc12a8, Slc22a12, Slc25a34, Slc2a4, Slc34a1, Slc35e1, Slc38a2, Slc39a14, Slc39a2, Slc5a9, Slc6a12, Slc9a8, Smarcd2, Spsb2, Stk24, STRA13,
Sult6b1, Taf9b, Taok2, Tap2, Tbc1d23, Tcf15, Tcf7l1, Tdrd1, Tespa1, Tfap4, Them5, Tlcd4, Tmem121, Tmem80, Tmprss6, Tmx3, Tnfsf18, Tnnt1, Tpsg1, Trim31, Trim68, Trim9, Trmu, Tspan8, Ttc4,
Ttf2, Ube2u, Ubqlnl, Uck1, Uck2, Ufc1, Ufsp2, Ugt2a3, Upf2, Utf1, Vwde, Wdr31, Wnt2b, Yrdc, Zdhhc22, Zfhx4, Zfp182, Zfp263, Zfp276, Zfp30, Zfp426, Zfp687, ZNF267, ZNF726, ZNF804B
